Relations of Homo sapiens MAP2K1 in curated interaction databases, through Pathway Commons

MAP2K1 interacts with ABCF1 (BioGRID) [PMID 27684187]; AGTR1 (HPRD) [PMID 11226259]; AHCY (BioGRID) [PMID 35831314]; AKAP12 (IntAct/BioGRID) [PMID 31980649]; APC (IntAct/BioGRID) [PMID 24412244]; ARAF (BIND/IntAct/BioGRID/HPRD) [PMID 8157000, 8621729, 17979178, 24114843, 24746704, 26496610 and 3 more]; ARRB2 (BioGRID/HPRD) [PMID 11226259]; ATAD3A (IntAct/BioGRID) [PMID 31980649]; ATP5F1A (BioGRID) [PMID 27684187]; AURKA (IntAct/BioGRID) [PMID 24412244]; BANP (IntAct/BioGRID) [PMID 25416956, 32296183]; BAX (IntAct/BioGRID) [PMID 24412244]; BIRC6 (IntAct/HPRD) [PMID 18329369]; BLVRA (IntAct/DIP) [PMID 18463290]; BMI1 (BioGRID) [PMID 27878292]; BMPR1A (IntAct/BioGRID) [PMID 24412244]; BOLA2 (BioGRID) [PMID 35831314]; BOLA2B (BioGRID) [PMID 35831314]; BRAF (BIND/IntAct/DIP/BioGRID/HPRD) [PMID 7731720, 8621729, 9733801, 16810323, 16888650, 17979178 and 17 more]; BRAP (BioGRID) [PMID 18332145]; BSPRY (BioGRID) [PMID 33961781]; BTRC (IntAct/BioGRID) [PMID 24211253]; BUB1 (IntAct/BioGRID) [PMID 24412244]; CAD (IntAct/BioGRID) [PMID 31980649]; CALCOCO2 (BioGRID) [PMID 33545068].
MAP2K1 interacts with CALR (IntAct) [PMID 22752157]; CAMSAP3 (IntAct/BioGRID) [PMID 31980649]; CAND1 (BioGRID) [PMID 27684187]; CAPN1 (BioGRID) [PMID 27684187]; CASP9 (HPRD) [PMID 12792650]; CBX1 (IntAct/BioGRID) [PMID 31980649]; CBX3 (IntAct/BioGRID) [PMID 31980649]; CCL4 (BioGRID) [PMID 33961781]; CCL4L1 (BioGRID) [PMID 33961781]; CCL4L2 (BioGRID) [PMID 33961781]; CD9 (IntAct/BioGRID) [PMID 31980649]; CDC37 (IntAct/BioGRID/HPRD) [PMID 10409742, 31980649]; CDH1 (IntAct/BioGRID) [PMID 24412244]; CDK5 (HPRD) [PMID 11684694]; CDKN2A (IntAct/BioGRID) [PMID 24412244]; CEP170P1 (IntAct/BioGRID) [PMID 26496610]; CFLAR (IntAct/HPRD) [PMID 17110930]; CFTR (IntAct) [PMID 36012204]; CLTC (BioGRID) [PMID 27684187]; CPNE1 (HPRD) [PMID 12522145]; CPNE4 (HPRD) [PMID 12522145]; CSNK1A1 (BioGRID) [PMID 27684187]; CTNNA1 (IntAct/BioGRID) [PMID 24412244]; CTSB (BioGRID) [PMID 35831314]; DCP1A (IntAct/BioGRID) [PMID 26496610].
MAP2K1 interacts with DDX18 (IntAct/BioGRID) [PMID 31980649]; DDX3X (BioGRID) [PMID 27684187]; DGUOK (BioGRID) [PMID 26186194, 33961781]; DIAPH1 (BioGRID) [PMID 35831314]; DNAH1 (BioGRID) [PMID 27684187]; DNAJA2 (IntAct/BioGRID) [PMID 31980649]; DNAJB6 (BioGRID) [PMID 33961781]; DNAJC1 (BioGRID) [PMID 33957083]; DPP7 (IntAct/BioGRID) [PMID 31980649]; DVL2 (BioGRID) [PMID 35831314]; EEF1D (BioGRID) [PMID 27684187]; EGFR (HPRD) [PMID 12556561]; ELAVL1 (BioGRID) [PMID 19322201]; ELK1 (HPRD) [PMID 10716983]; EP300 (HPRD) [PMID 11278389]; EPHB2 (HPRD) [PMID 11940661]; ERAP1 (BioGRID) [PMID 35831314]; ERBB2 (IntAct/BioGRID) [PMID 24412244]; FAM20C (BioGRID) [PMID 32149426]; FAT1 (IntAct/BioGRID) [PMID 31980649]; FBL (IntAct/BioGRID) [PMID 31980649]; FBXW7 (IntAct/BioGRID) [PMID 24412244]; FGB (IntAct/BioGRID) [PMID 28514442, 33961781]; FKBP5 (IntAct/BioGRID) [PMID 31980649]; G6PD (BioGRID) [PMID 27684187].
MAP2K1 interacts with GNL3 (IntAct/BioGRID) [PMID 31980649]; GRB10 (BioGRID/HPRD) [PMID 9553107]; H1-0 (IntAct/BioGRID) [PMID 31980649]; HEXB (BioGRID) [PMID 35271311]; HK1 (BioGRID) [PMID 35831314]; HLA-B (IntAct) [PMID 17353931]; HMGA1 (IntAct/BioGRID) [PMID 31980649]; HMGB1 (BioGRID) [PMID 27684187]; HMGCS1 (BioGRID) [PMID 19953087]; HNRNPA1 (BioGRID) [PMID 27684187]; HNRNPD (BioGRID) [PMID 15231747]; HNRNPDL (IntAct/BioGRID) [PMID 31980649]; HNRNPK (BioGRID) [PMID 27684187]; HOXC5 (BioGRID) [PMID 33961781]; HRAS (BioGRID/HPRD) [PMID 7969158]; HSCB (IntAct/BioGRID) [PMID 28380382]; HSP90AA1 (BioGRID/HPRD) [PMID 10409742, 27684187]; HSP90AB1 (BioGRID) [PMID 27684187]; HSPA1A (IntAct/BioGRID) [PMID 17979178]; HSPA1B (IntAct/BioGRID) [PMID 17979178]; HSPA4 (HPRD) [PMID 10409742]; HSPA7 (BioGRID) [PMID 17979178]; HSPA8 (IntAct/BioGRID) [PMID 17979178, 27684187]; HSPB1 (IntAct/BioGRID) [PMID 27684187, 31980649]; HSPH1 (BioGRID) [PMID 27684187].
MAP2K1 interacts with IGF1R (BioGRID) [PMID 27684187]; IQGAP1 (BioGRID) [PMID 24639526, 27684187, 35831314]; IRAK2 (IntAct/BioGRID) [PMID 32707033]; ITCH (BioGRID) [PMID 31015455]; ITGA3 (IntAct/BioGRID) [PMID 31980649]; JUP (BioGRID) [PMID 27684187]; KAT7 (BioGRID) [PMID 23319590]; KIAA1549 (BioGRID) [PMID 9733801, 16810323, 16888650, 17979178, 18332145, 19371126 and 10 more]; KPNB1 (BioGRID) [PMID 27684187]; KRAS (IntAct/BioGRID) [PMID 27684187, 31980649]; KRR1 (IntAct/BioGRID) [PMID 31980649]; KSR1 (IntAct/BioGRID/HPRD) [PMID 10409742, 11940661, 15090600, 15520859, 17979178, 18332145 and 4 more]; KSR2 (IntAct/BioGRID/HPRD) [PMID 12975377, 32707033, 33961781]; LAMTOR2 (BioGRID/HPRD) [PMID 11266467, 35831314]; LAMTOR3 (BioGRID/HPRD) [PMID 9733512, 11266467, 35831314]; LHCGR (BioGRID) [PMID 36736316]; LINC01587 (BioGRID) [PMID 33961781]; LRRK2 (IntAct) [PMID 31046837]; LSP1 (BioGRID) [PMID 15090600]; MAB21L2 (BioGRID) [PMID 33961781]; MAP1B (BioGRID) [PMID 36736316]; MAP2K2 (IntAct/BioGRID/HPRD) [PMID 10409742, 28514442, 32707033, 33961781, 35271311, 35831314]; MAP2K7 (HPRD) [PMID 17110930]; MAP3K1 (BIND/IntAct/BioGRID) [PMID 8385802, 10969079, 14500727, 17110930]; MAP3K11 (BIND) [PMID 15258589].
MAP2K1 interacts with MAP3K4 (BioGRID/HPRD) [PMID 9841871]; MAP3K8 (IntAct/BioGRID) [PMID 8631303, 12832462, 16291755]; MAPK1 (BIND/IntAct/DIP/BioGRID/HPRD) [PMID 8670897, 10409742, 10757792, 11134045, 11226259, 11266467 and 14 more]; MAPK14 (HPRD) [PMID 12697810]; MAPK3 (BIND/IntAct/BioGRID/HPRD) [PMID 8226933, 8626767, 9006895, 9733512, 10748187, 11134045 and 4 more]; MAPK8 (BioGRID) [PMID 16533805]; MAPK8IP3 (BioGRID/HPRD) [PMID 10523642, 11044439]; MBP (BioGRID) [PMID 8617731]; MCM3 (BioGRID) [PMID 27684187]; MCM4 (IntAct/BioGRID) [PMID 31980649]; MLH3 (IntAct/BioGRID) [PMID 24412244]; MOB2 (BioGRID) [PMID 37536630]; MOB3B (BioGRID) [PMID 37536630]; MSH6 (IntAct/BioGRID) [PMID 24412244]; MXRA7 (BioGRID) [PMID 35271311]; MYC (IntAct/BioGRID/HPRD) [PMID 7957875, 26496610]; NAT10 (IntAct/BioGRID) [PMID 31980649]; NDUFA10 (IntAct/BioGRID) [PMID 31980649]; NFE2L2 (BioGRID) [PMID 24704364]; NOC2L (IntAct/BioGRID) [PMID 31980649]; NOP2 (IntAct/BioGRID) [PMID 31980649]; NOP58 (IntAct/BioGRID) [PMID 31980649]; NPM3 (IntAct/BioGRID) [PMID 31980649]; NR2C2 (BioGRID) [PMID 30463901]; NSUN5P1 (BioGRID) [PMID 33961781].
MAP2K1 interacts with NT5C2 (IntAct/BioGRID) [PMID 31980649]; NTNG1 (BioGRID) [PMID 33961781]; NUFIP1 (IntAct/BioGRID) [PMID 26186194, 28514442, 33961781]; NUMA1 (BioGRID) [PMID 35271311]; ODC1 (IntAct/BioGRID) [PMID 24412244]; OPTN (BioGRID) [PMID 33545068]; OSGEP (BioGRID) [PMID 33961781]; P4HA1 (BioGRID) [PMID 33961781]; PAK1 (HPRD) [PMID 9351825]; PAPSS2 (BioGRID) [PMID 35831314]; PAQR3 (DIP) [PMID 17724343]; PARVA (HPRD) [PMID 15353548]; PCNA (BioGRID) [PMID 27684187]; PDGFRL (IntAct/BioGRID) [PMID 24412244]; PDLIM5 (BioGRID) [PMID 26344197]; PEBP1 (BioGRID/HPRD) [PMID 10757792]; PEBP4 (BIND/IntAct/BioGRID/HPRD) [PMID 15302887, 19197339]; PIK3CA (IntAct/BioGRID) [PMID 24412244]; PIN1 (IntAct) [PMID 20179161]; PKM (IntAct) [PMID 24606918]; PLEKHA4 (BioGRID) [PMID 31091453]; PLEKHF2 (IntAct/BioGRID) [PMID 32296183]; PLIN3 (BioGRID) [PMID 26344197]; PLK3 (HPRD) [PMID 15021912]; PLPBP (IntAct/BioGRID) [PMID 31980649].
MAP2K1 interacts with POC5 (IntAct/BioGRID) [PMID 26638075]; PPARG (BioGRID) [PMID 17101779, 21690289]; PPP6C (BioGRID) [PMID 27684187]; PRDX6 (BioGRID) [PMID 27684187]; PRKCI (HPRD) [PMID 10848576]; PRKCZ (HPRD) [PMID 11535599]; PRKN (BioGRID) [PMID 35256949, 35509820]; PSAT1 (BioGRID) [PMID 27684187]; PSMA1 (BioGRID) [PMID 27684187]; PSMB6 (BioGRID) [PMID 27684187]; PSMD10 (IntAct/BioGRID) [PMID 24338975]; PSMD14 (BioGRID) [PMID 27684187]; PSME3 (BioGRID) [PMID 35961969]; PTK2 (BioGRID) [PMID 35831314]; PTPN11 (BioGRID) [PMID 26344197]; PTPRJ (IntAct/BioGRID) [PMID 24412244]; PXN (BioGRID) [PMID 35831314]; RAB40B (BioGRID) [PMID 33999101]; RAB5C (IntAct/BioGRID) [PMID 31980649]; RAB7A (BioGRID) [PMID 27684187]; RAC1 (IntAct/BioGRID) [PMID 31980649]; RACK1 (BioGRID) [PMID 27684187]; RAF1 (BIND/IntAct/DIP/BioGRID/HPRD) [PMID 1326789, 7527398, 8413257, 8621729, 9311917, 9677429 and 28 more]; RALY (IntAct/BioGRID) [PMID 31980649]; RBM25 (IntAct/BioGRID) [PMID 31980649].
MAP2K1 interacts with RBM33 (IntAct/BioGRID) [PMID 26496610]; RCN1 (IntAct/BioGRID) [PMID 31980649]; RHOA (BioGRID) [PMID 31871319]; RHOB (BioGRID) [PMID 34079125]; RHOD (BioGRID) [PMID 31871319]; RHOF (BioGRID) [PMID 31871319]; RNASE9 (IntAct/BioGRID) [PMID 28514442, 33961781]; RPE (BioGRID) [PMID 26344197]; RPL10 (BioGRID) [PMID 27684187]; RPL29 (IntAct/BioGRID) [PMID 31980649]; RPL35A (BioGRID) [PMID 27684187, 33961781]; RPL7 (BioGRID) [PMID 27684187]; RPL7A (BioGRID) [PMID 27684187]; RPL8 (BioGRID) [PMID 27684187]; RPS23 (BioGRID) [PMID 27684187]; RPS6 (BioGRID) [PMID 27684187]; RPS6KA2 (HPRD) [PMID 8939914]; RPS6KA4 (HPRD) [PMID 10806207]; RRP9 (IntAct/BioGRID) [PMID 31980649]; SERBP1 (BioGRID) [PMID 33961781]; SF1 (BioGRID) [PMID 35831314]; SIRT2 (BioGRID) [PMID 34965427]; SKA3 (IntAct/BioGRID) [PMID 26496610]; SLAIN2 (IntAct/BioGRID) [PMID 31980649]; SLC16A3 (IntAct/BioGRID) [PMID 31980649].
MAP2K1 interacts with SLC7A5 (IntAct/BioGRID) [PMID 31980649]; SLK (IntAct/BioGRID) [PMID 32707033]; SMAD2 (IntAct/BioGRID) [PMID 24412244]; SNAI1 (BioGRID) [PMID 29331416]; SRC (IntAct/BioGRID) [PMID 24412244]; SRPK1 (BioGRID) [PMID 27684187]; SRSF5 (IntAct/BioGRID) [PMID 31980649]; STK11 (IntAct/BioGRID) [PMID 24412244]; STK38 (IntAct/BioGRID) [PMID 31980649]; TARDBP (IntAct/BioGRID) [PMID 31980649]; TCF25 (IntAct/BioGRID) [PMID 31980649]; TCP11 (IntAct/BioGRID) [PMID 32296183]; TCTN1 (IntAct/BioGRID) [PMID 26638075]; TGFBR2 (IntAct/BioGRID) [PMID 24412244]; THOC2 (IntAct/BioGRID) [PMID 26496610]; TIPARP (BioGRID) [PMID 35439318]; TLR2 (IntAct/BioGRID) [PMID 24412244]; TMPO (BioGRID) [PMID 27684187]; TOMM22 (IntAct/BioGRID) [PMID 31980649]; TOR1AIP1 (IntAct/BioGRID) [PMID 31980649]; TPR (IntAct/BioGRID) [PMID 31980649]; TPT1 (BioGRID) [PMID 28846114]; TRAF3 (HPRD) [PMID 8626767]; TRAF6 (HPRD) [PMID 16313339]; TRIB1 (IntAct/HPRD) [PMID 15299019].
MAP2K1 interacts with TRIB3 (IntAct) [PMID 15299019]; TRIM25 (BioGRID) [PMID 29117863]; TRIM67 (BioGRID) [PMID 36215168]; UBE2I (BioGRID) [PMID 21336309]; UQCRB (IntAct/BioGRID) [PMID 31980649]; UQCRFS1 (IntAct/BioGRID) [PMID 31980649]; UQCRFS1P1 (IntAct/BioGRID) [PMID 31980649]; VARS1 (IntAct/BioGRID) [PMID 31980649]; VAV1 (BioGRID) [PMID 8900182]; VCP (BioGRID) [PMID 23383273, 27684187]; VRK2 (IntAct) [PMID 20679487, 22752157]; WASL (BioGRID) [PMID 35831314]; WDR83 (BioGRID) [PMID 15118098]; WIF1 (BioGRID) [PMID 33961781]; WNK1 (IntAct/BioGRID) [PMID 20936779]; YAP1 (IntAct/BioGRID) [PMID 24211253, 27684187]; YWHAB (IntAct/BioGRID) [PMID 10409742, 17979178, 24255178, 31980649, 32707033, 35271311]; YWHAE (IntAct/BioGRID) [PMID 17979178, 31980649, 35271311, 35831314]; YWHAG (IntAct/BioGRID) [PMID 28514442, 31980649, 32707033, 33961781, 35271311, 36931259]; YWHAH (IntAct/BioGRID) [PMID 28514442, 31980649, 32707033, 33961781, 35271311, 36931259]; YWHAQ (IntAct/BioGRID) [PMID 31980649, 32707033, 35271311, 36931259]; YWHAZ (IntAct/BioGRID) [PMID 17979178, 27684187, 31980649, 35271311]; ZC3H7A (BioGRID) [PMID 29395067]; ZDHHC5 (IntAct) [PMID 31402609]; ZNF277 (IntAct/BioGRID) [PMID 26496610].
MAP2K1 is in a complex with BRAF (CORUM) [PMID 17979178, 18332145]; DIAPH1 (CORUM) [PMID 24639526]; DVL2 (CORUM) [PMID 24639526]; IQGAP1 (CORUM) [PMID 24639526]; KSR1 (CORUM) [PMID 17979178, 18332145]; LAMTOR2 (CORUM) [PMID 11266467]; LAMTOR3 (CORUM) [PMID 11266467]; LGR4 (CORUM) [PMID 24639526]; MAP2K2 (CORUM) [PMID 17979178, 24639526]; PTK2 (CORUM) [PMID 24639526]; PXN (CORUM) [PMID 24639526]; RAF1 (CORUM) [PMID 17979178, 18332145]; RSPO3 (CORUM) [PMID 24639526]; WASL (CORUM) [PMID 24639526]; YWHAE (CORUM) [PMID 17979178].